Human papillomavirus type 54 regulatory protein (gene: E2)
Homo sapiens, Enrichr library Virus-Host PPI P-HIPSTer 2020

Set type: human proteins that interact, or are predicted to interact, with a virus or viral protein
Resource: http://phipster.org/

Genes (34):
ARHGEF4, ATM, BAG3, BRCA1, BRDT, CD8A, CDK2, CSNK2A1, CTNNB1, EGFR, FN1, GRB2, GSK3B, HSP90AA1, LILRB1, LRRK2, PFAS, SFN, SQSTM1, SRC, STAT1, STAT3, SYVN1, TARS1, TRIB3,
U2AF2, VCAM1, VCP, YWHAB, YWHAE, YWHAG, YWHAH, YWHAQ, YWHAZ
